# Loeys-Dietz syndrome 4

Organism: Rattus norvegicus
Source: Rat Genome Database disease ontology annotations
Evidence codes: ISO sequence orthology

A Loeys-Dietz syndrome that has material basis in heterozygous mutation in the TGFB2 gene on chromosome 1q41.

Genes annotated directly (2):
- Tgfb2 (transforming growth factor, beta 2): ISO from OMIM; ISO from ClinVar PMID:16199547
- Tgfb3 (transforming growth factor, beta 3): ISO from ClinVar PMID:24798638

Identifier: DOID:0070233
Synonyms: Aneurysm, aortic and cerebral, with arterial tortuosity and skeletal manifestations; LDS4
Parent terms: is a Loeys-Dietz syndrome
